Organism: Homo sapiens
Source: Harmonizome dataset TISSUES Text-mining Tissue Protein Expression Evidence Scores
Set type: tissue
Association: protein-tissue associations from automated text-mining of biomedical literature
Measurement: association by text-mining

Genes (158):
PPARG, UCP1, IFI27L2, INS, FASN, LPL, IRS1, INSR, FABP4, GPC3, ARL4A, IRS2, THRA, NOC3L, ADD1, GPD1, LEP, DDT, TMEM26, CEBPD, PRDM16, STAT5B, RETN, CFD, IRS4,
SREBF1, ELOVL1, ELOVL3, EPSTI1, RXRA, NRIP1, AKT1, PLAAT3, PPARA, STAT5A, ADIG, EXOC7, GNAI3, CRADD, RAB18, IGF1, SCD, SOS2, GOT2, LIPE, AGT, YIPF2, UCP2, PLIN1, MC2R,
PROKR1, GPC4, PTPRE, GHR, MAGEE1, PTPN1, JAK2, SLC25A27, RAB40AL, WNT10B, ARF6, ADRB3, NAMPT, IL6, MAP3K13, NELL1, PSMC6, ELOVL2, CITED1, CCNG2, ACLY, AGPAT2, ESRRG, FOXO1, HES1,
CNTN5, SFTPA1, MAP3K12, GIPR, GRAP2, MED1, FBLN2, IL11, ELAVL2, DR1, NR1D1, HSD11B1, CA3, PC, ETV5, GREM1, DLK1, PTN, TGOLN2, MC5R, DGAT2, ADM, TLR1, IGF1R, GH2,
PNPLA3, SLC25A19, UCP3, TNF, NAIP, PDE3B, PRLR, VAMP3, ATIC, PDS5B, EDN3, SCARB2, MYOD1, TLR2, RARS1, LPAR2, MGLL, SLC27A1, BCL2L1, WNT10A, CD36, PRL, STX4, CPT1A, ISG20,
SP3, GK, RAMP2, DHFR, EIF2S1, ADA, ACTB, ACTG1, VCL, CAV1, SCARB1, ADCY2, ATP6AP2, DGAT1, SULT2A1, WDFY2, NOCT, PTGDR, CDH11, NCOR1, CCNE1, PROK2, DBI, EEA1, MYC,
EBF1, CENPV, RB1, MYOG, CD74, CALCRL, ENPP2, CCL5

Gene list: adipocyte cell line
